# Lung V2 (HLCA)-ann Level 4-Multiciliated

Organism: Homo sapiens
Source: Enrichr library Azimuth 2023
Set type: marker genes of a cell type
Resource: https://azimuth.hubmapconsortium.org/

Genes (9):
C11orf97, C12orf75, CD24, CFAP90, FAM229B, GSTA1, RP11-295M3.4, RP11-356K23.1, TMEM231
